# sphinganine-1-phosphate aldolase activity

Organism: Mus musculus
Source: Gene Ontology annotations
Aspect: molecular function
Evidence codes: EXP inferred from experiment; IBA biological aspect of ancestor; IEA electronic annotation; ISO sequence orthology; ISS sequence or structural similarity

Catalysis of the reaction: sphinganine 1-phosphate = phosphoethanolamine + palmitaldehyde.

Genes annotated directly (1):
- Sgpl1 (sphingosine phosphate lyase 1): enables, EXP PMID:9464245; IEA; ISS; IBA; 1 more

Identifier: GO:0008117
Parent terms: is a aldehyde-lyase activity
